GO term: single-stranded DNA 5'-3' DNA exonuclease activity
Species: Escherichia coli K-12
Database: Gene Ontology annotations
Description: Catalysis of the sequential cleavage of nucleotides (such as mononucleotides or dinucleotides) from a free 5' terminus of a single-stranded DNA molecule.
Identifier: GO:0045145
Parent terms: is a single-stranded DNA exodeoxyribonuclease activity; is a 5'-3' DNA exonuclease activity
Aspect: molecular function
Evidence codes: IBA biological aspect of ancestor; IDA direct assay

Genes annotated directly (1):
- recJ (ssDNA-specific exonuclease RecJ): enables, IDA PMID:2649886; IBA
